Organism: Candida albicans SC5314
Source: Gene Ontology annotations
Aspect: biological process
Evidence codes: IGI genetic interaction; IMP mutant phenotype

Genes annotated directly (6):
- TPK1 (cAMP-dependent protein kinase catalytic subunit TPK1): acts upstream of or within, IGI with CGD:CAL0000181882 PMID:28370450
- SSK1 (mitogen-activated protein kinase kinase kinase): acts upstream of or within, IMP PMID:19542310
- TPK2 (cAMP-dependent protein kinase catalytic subunit): acts upstream of or within, IGI with CGD:CAL0000200060 PMID:28370450
- GEM1: acts upstream of or within, IMP PMID:29326680
- CPH1 (homeodomain family transcription factor): acts upstream of or within, IMP PMID:11595734
- ASG1 (Asg1p): acts upstream of or within, IMP PMID:22073120

Further genes annotated to more specific terms (160):
ACE2, AFT2, AHR1, ASH1, BCR1, BMH1, BRG1, CAALFM_C105980WA, CAALFM_C205640WA, CAALFM_C205770WA, CAALFM_C601220CA, CAT8, CBK1, CCN1, CDC24, CDC42, CDC5, CEK1, CHK1, CHS7, CLA4, CLN3, CPH2, CRK1, CRZ1,
CSH3, CST20, CTA4, CYR1, CZF1, DEF1, DOA1, ECM22, EFG1, ERG1, ERG11, FGR15, FGR17, FKH2, FLO8, GAL10, GCN2, GCN4, GDA1, GLE1, GPA2, GPI19, GPR1, GRF10, GST2,
HAL9, HAP5, HAT1, HAT2, HDA1, HGC1, HMO1, HMS1, HOG1, HOS2, HOT1, HSL1, HSP90, HST3, HST7, INO80, IPT1, ISW2, KIN28, LYS14, MAC1, MCM1, MDS3, MKC1, MOB2,
MSB2, MSS11, MYO2, MYO5, NDT80, NGS1, NIK1, OFI1, PDE1, PGA1, PHO81, PPR1, RAD32, RAD51, RAD52, RAD53, RAP1, RAS1, RBD1, RFG1, RFX2, RGD1, RGT1, RHA1, RIM101,
RIM20, RIM8, ROB1, RTT109, SCH9, SEF1, SET3, SFL1, SFL2, SIT4, SKN7, SKO1, SLN1, SNF1, SNF2, SNF5, SNT1, SOH1, SPT3, SPT6, SRR1, SRV2, SSN6, SSU81, STB5,
STD1, STP1, STP2, SUV3, SWI1, TAC1, TEA1, TEC1, TIP41, TRX1, TSA1, TUP1, TYE7, UME6, VMA7, VPS11, WOR1, WOR2, YPT72, ZCF10, ZCF13, ZCF14, ZCF16, ZCF17, ZCF2,
ZCF27, ZCF29, ZCF3, ZCF30, ZCF31, ZCF39, ZCF5, ZCF7, ZCF8, ZFU2

GO term: regulation of filamentous growth of a population of unicellular organisms
Any process that modulates the frequency, rate or extent of filamentous growth of a population of unicellular organisms.
Identifier: GO:1900428
Parent terms: is a regulation of filamentous growth
Regulates: regulates filamentous growth of a population of unicellular organisms
Child terms with annotated genes: regulation of growth of unicellular organism as a thread of attached cells (51); negative regulation of filamentous growth of a population of unicellular organisms (53); positive regulation of filamentous growth of a population of unicellular organisms (97); regulation of filamentous growth of a population of unicellular organisms in response to heat (9); regulation of filamentous growth of a population of unicellular organisms in response to starvation (27); regulation of filamentous growth of a population of unicellular organisms in response to chemical stimulus (20); regulation of filamentous growth of a population of unicellular organisms in response to biotic stimulus (69); regulation of filamentous growth of a population of unicellular organisms in response to pH (27)
